Gene list: Complex Partial Status Epilepticus
Species: Homo sapiens
Database: Harmonizome dataset DisGeNET Gene-Disease Associations
Link: https://www.disgenet.org/browser/0/1/0/C0393734
Set type: disease
Association: gene-disease associations curated from genetic association studies
Measurement: genetic association by data aggregation from genome-wide association and other genetic association studies

Genes (68):
- ABCB1 (ATP binding cassette subfamily B member 1)
- ABCC2 (ATP binding cassette subfamily C member 2)
- ANK3 (ankyrin 3)
- AQP4 (aquaporin 4)
- ATP2A2 (ATPase sarcoplasmic/endoplasmic reticulum Ca2+ transporting 2)
- BDNF (brain derived neurotrophic factor)
- BECN1 (beclin 1)
- CASP1 (caspase 1)
- CASP3 (caspase 3)
- CASP8 (caspase 8)
- CAT (catalase)
- CCL2 (C-C motif chemokine ligand 2)
- CCL3 (C-C motif chemokine ligand 3)
- CCR10 (C-C motif chemokine receptor 10)
- CCR2 (C-C motif chemokine receptor 2)
- CCR3 (C-C motif chemokine receptor 3)
- CCR7 (C-C motif chemokine receptor 7)
- CCR8 (C-C motif chemokine receptor 8)
- CCR9 (C-C motif chemokine receptor 9)
- CD40 (CD40 molecule)
- CDH2 (cadherin 2)
- CNR1 (cannabinoid receptor 1)
- CRH (corticotropin releasing hormone)
- DMD (dystrophin)
- EIF2AK2 (eukaryotic translation initiation factor 2 alpha kinase 2)
- EIF2AK3 (eukaryotic translation initiation factor 2 alpha kinase 3)
- EIF2S1 (eukaryotic translation initiation factor 2 subunit alpha)
- EPO (erythropoietin)
- FOS (Fos proto-oncogene, AP-1 transcription factor subunit)
- GAP43 (growth associated protein 43)
- GDNF (glial cell derived neurotrophic factor)
- GRIA2 (glutamate ionotropic receptor AMPA type subunit 2)
- GRM1 (glutamate metabotropic receptor 1)
- GRM5 (glutamate metabotropic receptor 5)
- HMOX1 (heme oxygenase 1)
- HSPB1 (heat shock protein family B (small) member 1)
- IL1RN (interleukin 1 receptor antagonist)
- JUN (Jun proto-oncogene, AP-1 transcription factor subunit)
- JUNB (JunB proto-oncogene, AP-1 transcription factor subunit)
- JUND (JunD proto-oncogene, AP-1 transcription factor subunit)
- KCNK5 (potassium two pore domain channel subfamily K member 5)
- KCNMA1 (potassium calcium-activated channel subfamily M alpha 1)
- LAMP2 (lysosome associated membrane protein 2)
- MEF2C (myocyte enhancer factor 2C)
- NGF (nerve growth factor)
- NOS1 (nitric oxide synthase 1)
- NOS2 (nitric oxide synthase 2)
- NTF3 (neurotrophin 3)
- NTRK2 (neurotrophic receptor tyrosine kinase 2)
- NTRK3 (neurotrophic receptor tyrosine kinase 3)
- PDXK (pyridoxal kinase)
- PNPO (pyridoxamine 5'-phosphate oxidase)
- PTGS2 (prostaglandin-endoperoxide synthase 2)
- PTK2B (protein tyrosine kinase 2 beta)
- RET (ret proto-oncogene)
- SCN8A (sodium voltage-gated channel alpha subunit 8)
- SLC12A5 (solute carrier family 12 member 5)
- SLC8A1 (solute carrier family 8 member A1)
- SLC8A3 (solute carrier family 8 member A3)
- SNTA1 (syntrophin alpha 1)
- SRC (SRC proto-oncogene, non-receptor tyrosine kinase)
- SSTR1 (somatostatin receptor 1)
- SSTR2 (somatostatin receptor 2)
- SSTR3 (somatostatin receptor 3)
- SSTR4 (somatostatin receptor 4)
- SSTR5 (somatostatin receptor 5)
- TNF (tumor necrosis factor)
- VEGFA (vascular endothelial growth factor A)
